Set: MP_PERSISTENT_RIGHT_DORSAL_AORTA
Species: Mus musculus
Database: MSigDB 2026.2.Mm, Mammalian Phenotype Ontology
Description: persistence of the right dorsal aorta after development; the right dorsal aorta normally regresses but when it persists, a double aortic arch develops; if the left dorsal aorta also regresses, a right aortic arch forms
Exact source: MP:0010572

Members (14):
- Pax3 (paired box 3)
- Rpgrip1l (Rpgrip1-like)
- Prrc2b (proline-rich coiled-coil 2B)
- Sox4 (SRY (sex determining region Y)-box 4)
- Setd5 (SET domain containing 5)
- Smg9 (SMG9 nonsense mediated mRNA decay factor)
- Cert1 (ceramide transporter 1)
- Brd2 (bromodomain containing 2)
- Sh3pxd2a (SH3 and PX domains 2A)
- Tgfb2 (transforming growth factor, beta 2)
- Tfap2a (transcription factor AP-2, alpha)
- Traf6 (TNF receptor-associated factor 6)
- Vegfa (vascular endothelial growth factor A)
- B9d2 (B9 protein domain 2)
